Naa10 (N(alpha)-acetyltransferase 10, NatA catalytic subunit)
Mus musculus, ChIP-Atlas target genes

Method: ChIP-seq peaks within 1 kb of the transcription start site, averaged over public experiments; at most 1,000 genes are listed

Genes ranked by mean peak score (8):
- Oasl1 (2'-5' oligoadenylate synthetase-like 1)
- Mypop (Myb-related transcription factor, partner of profilin)
- Mettl22 (methyltransferase 22, Kin17 lysine)
- Asmt (acetylserotonin O-methyltransferase)
- Dux (double homeobox)
- Sfi1 (Sfi1 homolog, spindle assembly associated (yeast))
- Sspn (sarcospan)
- Apobec3 (apolipoprotein B mRNA editing enzyme, catalytic polypeptide 3)
